# WAY-278485

Organism: Homo sapiens
Source: Probes & Drugs

Targets (6):
- MEN1 (menin 1): biochemical pActivity 4.95
- KMT2A (lysine methyltransferase 2A): biochemical pActivity 4.95
- KDM4E (lysine demethylase 4E): biochemical pActivity 4.55
- HPGD (15-hydroxyprostaglandin dehydrogenase): biochemical pActivity 4.5
- AMPC: biochemical pActivity 5.3
- ALDH1A1 (aldehyde dehydrogenase 1 family member A1): biochemical pActivity 4.45
